TG(18:3(9Z,12Z,15Z)/20:4(5Z,8Z,11Z,14Z)/20:5(5Z,8Z,11Z,14Z,17Z))[iso6]
Homo sapiens, Harmonizome dataset HMDB Metabolites of Enzymes

Link: http://www.hmdb.ca/metabolites/HMDB10514
Set type: metabolite
Association: protein-metabolite associations by manual literature curation
Measurement: association by literature curation

Genes (26):
APOC2 CEL CES1 DGAT1 DGAT2 GPAT3 LIPC LIPE LIPF LIPG LPL MGLL MOGAT1 MOGAT2 MOGAT3 MTTP P4HB PLB1 PLIN4 PNLIP PNLIPRP1 PNLIPRP2 PNLIPRP3 PNPLA2 PNPLA3
PNPLA4
